Organism: Candida albicans SC5314
Source: Candida Genome Database phenotype annotations

Genes whose perturbation gives this phenotype (5):
- CWT1 (Cwt1p): null, homozygous diploid, classical genetics, small and wrinkled colonies PMID:19908200
- VAM6: null, homozygous diploid, classical genetics, reduced penetration into agar on both RPMI/FBS and Spider media PMID:38755250
- YPT72 (Rab family GTPase): null, homozygous diploid, classical genetics, reduced penetration into agar on both RPMI/FBS and Spider media PMID:38755250
- FBA1 (fructose-bisphosphate aldolase): null, heterozygous diploid, classical genetics, in the presence of glucose, colonies larger and rounder than wt PMID:41905605
- VPS41 (Vps41p): null, homozygous diploid, classical genetics, reduced penetration into agar on both RPMI/FBS and Spider media PMID:38755250

Phenotype: colony size: abnormal
The size of colonies of cells growing on a solid substrate.
